microRNA set: CAGCACC
Species: Rattus norvegicus
Database: miEAA, miRBase Seed family mature

microRNAs (1):
rno-miR-3065-3p
